microRNA set: basal plasma membrane (GO:0009925)
Species: Homo sapiens
Database: miEAA, GO Annotations indirect mature

microRNAs (1053):
hsa-miR-19a-3p, hsa-miR-3679-3p, hsa-miR-4650-5p, hsa-miR-4793-3p, hsa-miR-31-5p, hsa-miR-199a-5p, hsa-miR-23a-5p, hsa-miR-642a-5p, hsa-miR-6786-3p, hsa-miR-1287-5p, hsa-miR-6769a-5p, hsa-miR-6814-5p, hsa-miR-6807-5p, hsa-miR-3152-3p, hsa-miR-223-3p, hsa-miR-6844, hsa-miR-323b-5p, hsa-miR-6887-5p, hsa-miR-4667-3p, hsa-miR-205-5p, hsa-miR-3619-5p, hsa-miR-6514-3p, hsa-miR-370-5p, hsa-miR-888-3p, hsa-miR-29b-3p,
hsa-miR-8081, hsa-miR-4709-5p, hsa-miR-193a-3p, hsa-miR-548q, hsa-miR-1227-3p, hsa-miR-4673, hsa-miR-541-3p, hsa-miR-146b-5p, hsa-miR-6848-3p, hsa-miR-548am-3p, hsa-miR-4756-5p, hsa-miR-7109-5p, hsa-miR-3180, hsa-miR-372-5p, hsa-miR-6791-3p, hsa-miR-5196-3p, hsa-miR-520b-3p, hsa-miR-22-5p, hsa-miR-4722-5p, hsa-miR-181b-5p, hsa-miR-581, hsa-miR-6881-3p, hsa-miR-15a-5p, hsa-miR-616-5p, hsa-miR-875-5p,
hsa-miR-4695-5p, hsa-miR-622, hsa-miR-6824-3p, hsa-miR-3664-3p, hsa-miR-370-3p, hsa-miR-8068, hsa-miR-3126-5p, hsa-miR-7155-3p, hsa-miR-7978, hsa-miR-410-3p, hsa-miR-4537, hsa-miR-3133, hsa-miR-195-3p, hsa-miR-6751-3p, hsa-miR-27a-5p, hsa-miR-3184-5p, hsa-miR-4522, hsa-miR-1226-3p, hsa-miR-1227-5p, hsa-miR-2113, hsa-miR-144-3p, hsa-miR-708-5p, hsa-miR-33a-5p, hsa-miR-6793-5p, hsa-miR-30c-5p,
hsa-miR-553, hsa-miR-890, hsa-miR-339-5p, hsa-miR-4524a-5p, hsa-miR-4668-5p, hsa-miR-6739-3p, hsa-miR-326, hsa-miR-8085, hsa-miR-4784, hsa-miR-5011-5p, hsa-miR-24-3p, hsa-miR-6852-3p, hsa-miR-6790-3p, hsa-miR-7160-5p, hsa-miR-8060, hsa-miR-5006-3p, hsa-miR-5698, hsa-miR-1303, hsa-miR-30d-3p, hsa-miR-98-5p, hsa-miR-7113-3p, hsa-miR-106a-5p, hsa-miR-4722-3p, hsa-miR-6767-3p, hsa-miR-4264,
hsa-miR-7106-5p, hsa-miR-575, hsa-miR-1224-3p, hsa-miR-873-5p, hsa-miR-542-5p, hsa-miR-34b-5p, hsa-miR-6864-3p, hsa-miR-7111-3p, hsa-miR-6821-5p, hsa-miR-30e-3p, hsa-miR-6766-5p, hsa-miR-635, hsa-miR-4632-5p, hsa-miR-6721-5p, hsa-miR-3681-3p, hsa-miR-4772-3p, hsa-miR-6893-3p, hsa-miR-1292-5p, hsa-miR-23a-3p, hsa-miR-6836-3p, hsa-miR-6728-5p, hsa-miR-124-3p, hsa-miR-3616-3p, hsa-miR-652-3p, hsa-miR-4733-5p,
hsa-miR-4755-3p, hsa-miR-4775, hsa-miR-605-3p, hsa-miR-377-5p, hsa-miR-379-5p, hsa-miR-301a-5p, hsa-miR-4701-5p, hsa-miR-658, hsa-miR-1183, hsa-miR-376a-3p, hsa-miR-4284, hsa-miR-6504-3p, hsa-miR-548ah-3p, hsa-miR-548a-3p, hsa-miR-6779-5p, hsa-miR-4464, hsa-miR-651-3p, hsa-miR-6858-5p, hsa-miR-6791-5p, hsa-miR-1202, hsa-miR-592, hsa-miR-4739, hsa-miR-5003-3p, hsa-miR-6752-5p, hsa-miR-636,
hsa-miR-548ar-3p, hsa-miR-3972, hsa-miR-127-5p, hsa-miR-4790-3p, hsa-miR-4327, hsa-miR-18a-3p, hsa-miR-193b-5p, hsa-miR-574-5p, hsa-miR-449c-5p, hsa-miR-939-3p, hsa-miR-765, hsa-miR-6872-3p, hsa-miR-1972, hsa-miR-92b-5p, hsa-miR-16-2-3p, hsa-miR-155-5p, hsa-miR-6825-5p, hsa-miR-449b-5p, hsa-miR-3154, hsa-miR-548e-5p, hsa-let-7b-5p, hsa-miR-508-5p, hsa-miR-185-5p, hsa-miR-4786-3p, hsa-miR-22-3p,
hsa-miR-1275, hsa-miR-3668, hsa-miR-4306, hsa-miR-4749-5p, hsa-miR-650, hsa-miR-631, hsa-miR-6729-5p, hsa-miR-376a-2-5p, hsa-miR-936, hsa-miR-6765-3p, hsa-miR-5186, hsa-miR-497-5p, hsa-miR-6785-5p, hsa-miR-6165, hsa-miR-3611, hsa-miR-506-5p, hsa-miR-4324, hsa-miR-4700-3p, hsa-miR-3148, hsa-miR-1255a, hsa-miR-3170, hsa-miR-583, hsa-miR-655-5p, hsa-miR-328-3p, hsa-miR-4458,
hsa-miR-324-5p, hsa-miR-513b-3p, hsa-miR-4460, hsa-miR-8063, hsa-miR-29a-3p, hsa-miR-576-5p, hsa-miR-6868-3p, hsa-miR-425-5p, hsa-miR-4457, hsa-miR-7151-3p, hsa-miR-3192-3p, hsa-miR-409-3p, hsa-miR-1289, hsa-miR-4307, hsa-miR-6888-5p, hsa-miR-6835-5p, hsa-miR-367-5p, hsa-miR-4436b-3p, hsa-miR-362-3p, hsa-miR-8057, hsa-miR-198, hsa-miR-6086, hsa-miR-143-5p, hsa-miR-148a-3p, hsa-miR-4524b-3p,
hsa-miR-1294, hsa-miR-429, hsa-miR-4643, hsa-miR-330-5p, hsa-miR-6724-5p, hsa-miR-6778-3p, hsa-miR-1914-3p, hsa-miR-139-5p, hsa-miR-376a-5p, hsa-miR-582-3p, hsa-miR-4524a-3p, hsa-miR-520d-3p, hsa-miR-365a-5p, hsa-miR-4309, hsa-miR-6838-5p, hsa-miR-135a-5p, hsa-miR-4493, hsa-miR-340-5p, hsa-miR-548o-3p, hsa-miR-7845-5p, hsa-miR-6081, hsa-miR-136-3p, hsa-miR-3942-3p, hsa-miR-6768-5p, hsa-miR-6516-5p,
hsa-miR-1262, hsa-miR-4638-5p, hsa-miR-4475, hsa-miR-548ai, hsa-miR-6126, hsa-miR-6853-5p, hsa-miR-548j-3p, hsa-miR-34b-3p, hsa-miR-3191-5p, hsa-miR-586, hsa-miR-6129, hsa-miR-552-5p, hsa-miR-1236-3p, hsa-miR-4441, hsa-miR-1825, hsa-miR-548az-3p, hsa-miR-508-3p, hsa-miR-6885-5p, hsa-miR-4279, hsa-miR-5195-3p, hsa-miR-92b-3p, hsa-miR-6878-5p, hsa-miR-210-3p, hsa-miR-4506, hsa-miR-203b-5p,
hsa-miR-6804-3p, hsa-miR-4687-5p, hsa-miR-7-1-3p, hsa-miR-200b-3p, hsa-miR-4436b-5p, hsa-miR-4659a-3p, hsa-miR-148a-5p, hsa-miR-6832-3p, hsa-miR-5196-5p, hsa-miR-5582-3p, hsa-miR-6809-3p, hsa-miR-4704-3p, hsa-miR-412-3p, hsa-miR-8059, hsa-miR-1233-5p, hsa-miR-8065, hsa-miR-455-3p, hsa-miR-4447, hsa-miR-6758-5p, hsa-miR-125b-1-3p, hsa-miR-6074, hsa-miR-6894-5p, hsa-miR-197-3p, hsa-miR-3180-5p, hsa-miR-3940-5p,
hsa-miR-378a-5p, hsa-miR-4639-5p, hsa-miR-4510, hsa-miR-25-3p, hsa-miR-4762-3p, hsa-miR-432-5p, hsa-miR-3936, hsa-miR-6771-3p, hsa-miR-3127-5p, hsa-miR-6740-3p, hsa-miR-500a-3p, hsa-miR-6882-3p, hsa-miR-1-3p, hsa-miR-6847-3p, hsa-miR-6507-5p, hsa-miR-4747-5p, hsa-miR-6720-5p, hsa-miR-542-3p, hsa-miR-4659b-3p, hsa-miR-6821-3p, hsa-miR-5697, hsa-miR-485-3p, hsa-miR-520h, hsa-miR-7160-3p, hsa-miR-589-3p,
hsa-miR-6133, hsa-miR-214-5p, hsa-miR-665, hsa-miR-4719, hsa-miR-128-3p, hsa-miR-3189-3p, hsa-miR-6883-5p, hsa-miR-605-5p, hsa-miR-15b-5p, hsa-miR-6828-5p, hsa-miR-7162-3p, hsa-miR-4481, hsa-miR-598-5p, hsa-miR-6854-5p, hsa-miR-3909, hsa-miR-3179, hsa-miR-92a-3p, hsa-miR-4689, hsa-miR-1470, hsa-miR-4507, hsa-miR-3680-3p, hsa-miR-6500-3p, hsa-miR-2681-3p, hsa-miR-2276-3p, hsa-miR-4698,
hsa-miR-769-3p, hsa-miR-3180-3p, hsa-miR-8052, hsa-miR-604, hsa-miR-6884-5p, hsa-miR-4773, hsa-miR-520g-3p, hsa-miR-4691-5p, hsa-miR-3974, hsa-miR-512-5p, hsa-miR-3714, hsa-miR-4434, hsa-miR-545-5p, hsa-miR-6829-3p, hsa-miR-365b-5p, hsa-miR-6506-5p, hsa-miR-552-3p, hsa-miR-5703, hsa-miR-4675, hsa-miR-5187-3p, hsa-miR-125b-5p, hsa-miR-191-5p, hsa-miR-940, hsa-miR-5584-5p, hsa-miR-133b,
hsa-miR-6843-3p, hsa-miR-4445-5p, hsa-miR-4500, hsa-miR-6823-5p, hsa-miR-1260a, hsa-miR-6856-3p, hsa-miR-455-5p, hsa-miR-3173-3p, hsa-miR-302c-5p, hsa-miR-302e, hsa-miR-1321, hsa-miR-5704, hsa-miR-7854-3p, hsa-miR-136-5p, hsa-miR-3196, hsa-miR-4650-3p, hsa-miR-4454, hsa-miR-6730-5p, hsa-miR-32-5p, hsa-miR-6515-3p, hsa-miR-532-3p, hsa-miR-4717-3p, hsa-miR-1273h-5p, hsa-miR-3135a, hsa-miR-6511a-5p,
hsa-miR-877-3p, hsa-miR-1976, hsa-miR-3613-3p, hsa-miR-4715-3p, hsa-miR-3662, hsa-miR-548e-3p, hsa-miR-4644, hsa-miR-6873-5p, hsa-miR-4302, hsa-miR-1468-3p, hsa-miR-4802-5p, hsa-miR-3135b, hsa-miR-195-5p, hsa-miR-4328, hsa-miR-6742-3p, hsa-miR-371b-5p, hsa-miR-6810-3p, hsa-miR-873-3p, hsa-miR-766-3p, hsa-miR-6849-3p, hsa-miR-626, hsa-miR-3138, hsa-miR-6842-5p, hsa-miR-5589-5p, hsa-miR-4492,
hsa-miR-6867-3p, hsa-miR-6846-3p, hsa-miR-3921, hsa-miR-219a-2-3p, hsa-miR-3688-3p, hsa-miR-4639-3p, hsa-miR-548p, hsa-miR-3919, hsa-miR-1301-3p, hsa-miR-935, hsa-miR-3622b-5p, hsa-miR-6811-3p, hsa-miR-548aj-3p, hsa-miR-6799-5p, hsa-miR-5189-5p, hsa-miR-302b-3p, hsa-miR-504-3p, hsa-miR-6736-5p, hsa-miR-4732-5p, hsa-miR-4295, hsa-miR-891a-3p, hsa-miR-2909, hsa-miR-6769b-5p, hsa-miR-3667-3p, hsa-miR-214-3p,
hsa-miR-6777-5p, hsa-miR-3158-5p, hsa-miR-582-5p, hsa-miR-125a-3p, hsa-miR-424-5p, hsa-miR-2467-3p, hsa-miR-5187-5p, hsa-miR-5197-3p, hsa-miR-4717-5p, hsa-miR-5195-5p, hsa-miR-7515, hsa-miR-375-3p, hsa-miR-450a-1-3p, hsa-miR-6780b-5p, hsa-miR-3194-5p, hsa-miR-34c-5p, hsa-miR-23c, hsa-miR-3677-5p, hsa-miR-433-3p, hsa-miR-4741, hsa-miR-6833-3p, hsa-miR-193a-5p, hsa-miR-30b-3p, hsa-miR-506-3p, hsa-miR-7110-5p,
hsa-miR-301b-5p, hsa-miR-6823-3p, hsa-miR-103a-3p, hsa-miR-431-5p, hsa-miR-6735-5p, hsa-miR-23b-5p, hsa-miR-4661-5p, hsa-miR-4469, hsa-miR-20a-5p, hsa-miR-34a-3p, hsa-miR-588, hsa-miR-15a-3p, hsa-miR-4734, hsa-miR-4701-3p, hsa-miR-3156-3p, hsa-miR-526b-3p, hsa-miR-6738-5p, hsa-miR-3913-5p, hsa-miR-4745-5p, hsa-miR-361-3p, hsa-miR-141-3p, hsa-miR-6891-3p, hsa-miR-570-3p, hsa-miR-6781-5p, hsa-miR-129-5p,
hsa-miR-424-3p, hsa-miR-6827-3p, hsa-miR-374a-5p, hsa-miR-3907, hsa-miR-340-3p, hsa-miR-329-3p, hsa-miR-4315, hsa-miR-4646-5p, hsa-miR-92a-2-5p, hsa-miR-3155b, hsa-miR-4435, hsa-miR-185-3p, hsa-miR-149-3p, hsa-miR-500b-3p, hsa-miR-4731-5p, hsa-miR-328-5p, hsa-miR-4789-3p, hsa-miR-670-3p, hsa-miR-1251-3p, hsa-miR-615-3p, hsa-miR-3065-3p, hsa-miR-6780a-5p, hsa-miR-1539, hsa-miR-638, hsa-miR-4257,
hsa-miR-6501-5p, hsa-miR-3529-5p, hsa-miR-7154-5p, hsa-miR-4456, hsa-miR-498-5p, hsa-miR-6515-5p, hsa-miR-5582-5p, hsa-miR-4776-3p, hsa-miR-219a-5p, hsa-miR-4446-5p, hsa-miR-302c-3p, hsa-miR-130a-5p, hsa-miR-6795-5p, hsa-miR-6731-5p, hsa-miR-3159, hsa-miR-93-5p, hsa-miR-3692-5p, hsa-miR-7-5p, hsa-miR-647, hsa-miR-3672, hsa-miR-181b-2-3p, hsa-miR-1276, hsa-miR-874-5p, hsa-miR-6730-3p, hsa-miR-125a-5p,
hsa-miR-3973, hsa-miR-5000-3p, hsa-miR-33b-5p, hsa-miR-132-3p, hsa-miR-6729-3p, hsa-miR-4427, hsa-miR-5100, hsa-miR-423-5p, hsa-miR-6507-3p, hsa-miR-802, hsa-miR-6813-5p, hsa-miR-4742-3p, hsa-miR-6826-3p, hsa-miR-30d-5p, hsa-miR-5010-5p, hsa-miR-4444, hsa-miR-4697-3p, hsa-miR-28-5p, hsa-miR-6072, hsa-miR-218-5p, hsa-miR-466, hsa-miR-3190-5p, hsa-miR-5693, hsa-miR-548ae-3p, hsa-miR-380-5p,
hsa-miR-7847-3p, hsa-miR-4716-3p, hsa-miR-200c-3p, hsa-miR-3192-5p, hsa-miR-6856-5p, hsa-miR-4706, hsa-miR-301a-3p, hsa-miR-3666, hsa-miR-4260, hsa-miR-6134, hsa-miR-6877-5p, hsa-miR-5001-5p, hsa-miR-4299, hsa-miR-193b-3p, hsa-miR-3620-5p, hsa-miR-4489, hsa-miR-6851-5p, hsa-miR-6749-3p, hsa-miR-204-3p, hsa-miR-6855-5p, hsa-miR-3150b-3p, hsa-miR-6879-3p, hsa-miR-6879-5p, hsa-miR-181b-3p, hsa-miR-3119,
hsa-miR-6816-5p, hsa-miR-3187-5p, hsa-miR-8055, hsa-miR-6734-3p, hsa-miR-6746-3p, hsa-miR-373-5p, hsa-miR-6889-5p, hsa-miR-548f-3p, hsa-miR-577, hsa-miR-6803-5p, hsa-let-7g-5p, hsa-miR-6820-5p, hsa-miR-663a, hsa-miR-211-5p, hsa-miR-6801-3p, hsa-miR-148b-3p, hsa-miR-33a-3p, hsa-miR-6864-5p, hsa-let-7d-5p, hsa-miR-383-3p, hsa-miR-3130-3p, hsa-miR-374b-5p, hsa-miR-524-5p, hsa-miR-1249-5p, hsa-miR-8075,
hsa-miR-215-5p, hsa-miR-3139, hsa-miR-3916, hsa-miR-3934-5p, hsa-miR-6774-5p, hsa-miR-216a-3p, hsa-miR-4516, hsa-miR-1285-3p, hsa-miR-8080, hsa-miR-511-5p, hsa-miR-7155-5p, hsa-miR-184, hsa-miR-6829-5p, hsa-miR-4725-3p, hsa-miR-4420, hsa-miR-1234-3p, hsa-miR-3689c, hsa-miR-6870-5p, hsa-miR-4656, hsa-miR-7154-3p, hsa-miR-206, hsa-miR-1306-5p, hsa-miR-6876-5p, hsa-miR-4270, hsa-miR-6127,
hsa-miR-320a-3p, hsa-miR-4789-5p, hsa-miR-545-3p, hsa-miR-150-5p, hsa-miR-3689a-3p, hsa-miR-4768-3p, hsa-miR-660-3p, hsa-miR-7111-5p, hsa-miR-10a-5p, hsa-miR-593-3p, hsa-miR-4653-5p, hsa-miR-204-5p, hsa-miR-296-5p, hsa-miR-6831-5p, hsa-miR-143-3p, hsa-miR-4748, hsa-miR-8070, hsa-miR-30a-3p, hsa-miR-6727-3p, hsa-let-7e-5p, hsa-miR-612, hsa-miR-6840-3p, hsa-miR-324-3p, hsa-miR-2115-3p, hsa-miR-3187-3p,
hsa-miR-7156-3p, hsa-miR-1587, hsa-miR-371a-5p, hsa-miR-296-3p, hsa-miR-6755-3p, hsa-miR-133a-3p, hsa-miR-5690, hsa-miR-570-5p, hsa-miR-4252, hsa-miR-3910, hsa-miR-520a-3p, hsa-miR-6124, hsa-miR-21-5p, hsa-miR-4768-5p, hsa-miR-6852-5p, hsa-miR-3664-5p, hsa-miR-4711-5p, hsa-miR-7159-3p, hsa-miR-323b-3p, hsa-miR-4530, hsa-miR-625-5p, hsa-miR-301b-3p, hsa-miR-6815-3p, hsa-miR-4782-3p, hsa-miR-1323,
hsa-miR-302a-5p, hsa-miR-656-3p, hsa-miR-6761-5p, hsa-miR-520d-5p, hsa-miR-4663, hsa-miR-101-3p, hsa-miR-1291, hsa-miR-199b-5p, hsa-miR-155-3p, hsa-miR-548ag, hsa-miR-3612, hsa-miR-4498, hsa-miR-372-3p, hsa-miR-4728-5p, hsa-miR-6792-5p, hsa-miR-374b-3p, hsa-miR-26a-5p, hsa-miR-224-5p, hsa-miR-1295b-3p, hsa-miR-137-3p, hsa-miR-562, hsa-miR-3116, hsa-miR-5580-3p, hsa-miR-4685-3p, hsa-miR-6804-5p,
hsa-miR-488-3p, hsa-miR-6778-5p, hsa-miR-4486, hsa-miR-4503, hsa-miR-1199-5p, hsa-miR-563, hsa-miR-3151-5p, hsa-miR-2392, hsa-miR-3978, hsa-miR-5680, hsa-miR-548s, hsa-miR-147b-3p, hsa-miR-27a-3p, hsa-miR-7703, hsa-miR-7156-5p, hsa-miR-559, hsa-let-7i-5p, hsa-miR-761, hsa-miR-539-3p, hsa-miR-331-3p, hsa-miR-6866-3p, hsa-miR-4283, hsa-miR-1238-3p, hsa-miR-590-3p, hsa-miR-454-3p,
hsa-miR-7850-5p, hsa-miR-551b-5p, hsa-miR-30c-1-3p, hsa-miR-6860, hsa-miR-1343-3p, hsa-miR-4676-5p, hsa-miR-513a-5p, hsa-miR-6747-3p, hsa-miR-6891-5p, hsa-miR-574-3p, hsa-miR-7109-3p, hsa-miR-4433b-3p, hsa-miR-661, hsa-miR-132-5p, hsa-miR-30c-2-3p, hsa-miR-4684-5p, hsa-miR-5589-3p, hsa-miR-510-5p, hsa-miR-6875-5p, hsa-miR-4505, hsa-miR-3198, hsa-miR-4443, hsa-miR-6751-5p, hsa-miR-29b-2-5p, hsa-miR-2114-3p,
hsa-miR-6759-5p, hsa-miR-4273, hsa-miR-3140-3p, hsa-miR-671-5p, hsa-miR-4472, hsa-miR-4531, hsa-miR-106b-5p, hsa-miR-377-3p, hsa-miR-4430, hsa-miR-126-3p, hsa-miR-199a-3p, hsa-miR-6748-5p, hsa-miR-4712-3p, hsa-miR-5008-5p, hsa-miR-218-1-3p, hsa-miR-8485, hsa-miR-1827, hsa-miR-486-3p, hsa-miR-3920, hsa-miR-6893-5p, hsa-miR-3663-3p, hsa-miR-5193, hsa-miR-3926, hsa-miR-4635, hsa-miR-4756-3p,
hsa-miR-4488, hsa-miR-548x-3p, hsa-miR-4478, hsa-miR-7977, hsa-miR-4645-5p, hsa-miR-4796-3p, hsa-miR-147a, hsa-miR-181d-5p, hsa-miR-9-5p, hsa-miR-619-5p, hsa-miR-548d-3p, hsa-miR-1205, hsa-miR-205-3p, hsa-miR-6875-3p, hsa-miR-4476, hsa-miR-6085, hsa-miR-6818-5p, hsa-miR-4691-3p, hsa-miR-5047, hsa-miR-5002-5p, hsa-miR-134-5p, hsa-miR-6513-5p, hsa-miR-4524b-5p, hsa-miR-5681a, hsa-miR-520e-3p,
hsa-miR-211-3p, hsa-miR-335-5p, hsa-miR-6741-3p, hsa-miR-330-3p, hsa-miR-1-5p, hsa-miR-4271, hsa-miR-4267, hsa-miR-3117-5p, hsa-miR-744-3p, hsa-miR-4463, hsa-miR-5701, hsa-miR-23b-3p, hsa-miR-6797-5p, hsa-miR-597-5p, hsa-miR-6788-5p, hsa-miR-2116-5p, hsa-miR-4423-5p, hsa-miR-7843-5p, hsa-miR-4659b-5p, hsa-miR-4649-3p, hsa-miR-130b-3p, hsa-miR-5006-5p, hsa-miR-6762-3p, hsa-miR-4690-5p, hsa-miR-4292,
hsa-miR-484, hsa-miR-5702, hsa-miR-503-5p, hsa-miR-20b-5p, hsa-miR-8064, hsa-miR-188-5p, hsa-miR-4649-5p, hsa-miR-3927-3p, hsa-miR-4677-5p, hsa-miR-140-5p, hsa-miR-338-3p, hsa-miR-16-5p, hsa-miR-3194-3p, hsa-miR-1296-5p, hsa-miR-892c-5p, hsa-miR-2861, hsa-miR-670-5p, hsa-miR-548c-3p, hsa-miR-7107-5p, hsa-miR-30b-5p, hsa-miR-6780a-3p, hsa-miR-4285, hsa-miR-520c-3p, hsa-miR-4755-5p, hsa-miR-140-3p,
hsa-miR-6839-3p, hsa-miR-548ba, hsa-miR-3934-3p, hsa-miR-24-1-5p, hsa-miR-200a-3p, hsa-miR-3199, hsa-miR-183-5p, hsa-miR-5590-5p, hsa-miR-640, hsa-miR-6783-5p, hsa-miR-6834-5p, hsa-let-7a-5p, hsa-miR-4438, hsa-miR-219b-5p, hsa-miR-491-5p, hsa-miR-548aq-3p, hsa-miR-188-3p, hsa-miR-4781-5p, hsa-miR-3911, hsa-miR-1255b-5p, hsa-miR-4313, hsa-miR-1260b, hsa-miR-1257, hsa-miR-1265, hsa-miR-3689d,
hsa-miR-4672, hsa-miR-4665-5p, hsa-miR-449a, hsa-miR-4326, hsa-miR-186-3p, hsa-miR-6734-5p, hsa-miR-4797-5p, hsa-miR-6512-3p, hsa-miR-181a-5p, hsa-miR-5004-5p, hsa-miR-302a-3p, hsa-miR-6872-5p, hsa-miR-107, hsa-miR-6832-5p, hsa-miR-130a-3p, hsa-miR-5692a, hsa-miR-4451, hsa-miR-3689b-3p, hsa-miR-769-5p, hsa-miR-6873-3p, hsa-miR-6783-3p, hsa-miR-603, hsa-miR-933, hsa-miR-887-5p, hsa-miR-122-5p,
hsa-miR-6718-5p, hsa-miR-493-3p, hsa-miR-142-5p, hsa-miR-644a, hsa-miR-29c-3p, hsa-miR-1910-3p, hsa-miR-6787-5p, hsa-miR-4294, hsa-miR-145-5p, hsa-miR-3665, hsa-miR-6766-3p, hsa-miR-329-5p, hsa-miR-7851-3p, hsa-miR-30a-5p, hsa-miR-764, hsa-miR-7852-3p, hsa-miR-4728-3p, hsa-miR-6877-3p, hsa-miR-6890-3p, hsa-miR-6760-5p, hsa-miR-3941, hsa-miR-133a-5p, hsa-miR-4662a-3p, hsa-miR-4790-5p, hsa-miR-3122,
hsa-miR-190a-3p, hsa-miR-1226-5p, hsa-miR-4680-3p, hsa-miR-4659a-5p, hsa-miR-4662a-5p, hsa-miR-598-3p, hsa-miR-345-5p, hsa-miR-6808-5p, hsa-miR-144-5p, hsa-miR-4311, hsa-miR-1277-5p, hsa-miR-4428, hsa-miR-6755-5p, hsa-miR-4735-5p, hsa-miR-6792-3p, hsa-miR-6756-5p, hsa-miR-146a-3p, hsa-let-7c-5p, hsa-miR-146a-5p, hsa-miR-27b-3p, hsa-miR-194-3p, hsa-miR-9500, hsa-miR-216b-3p, hsa-miR-4275, hsa-miR-3614-5p,
hsa-miR-1237-5p, hsa-miR-657, hsa-miR-3977, hsa-miR-548m, hsa-miR-3937, hsa-miR-5691, hsa-miR-4436a, hsa-miR-550b-2-5p, hsa-miR-1304-3p, hsa-miR-1267, hsa-miR-1908-5p, hsa-miR-6499-3p, hsa-miR-4515, hsa-miR-192-5p, hsa-miR-4525, hsa-miR-5700, hsa-miR-4697-5p, hsa-miR-6858-3p, hsa-miR-4802-3p, hsa-miR-4433a-3p, hsa-miR-6079, hsa-miR-186-5p, hsa-miR-654-5p, hsa-miR-5787, hsa-miR-4723-5p,
hsa-miR-19b-3p, hsa-miR-181c-5p, hsa-miR-17-5p, hsa-miR-181a-2-3p, hsa-miR-26b-5p, hsa-miR-485-5p, hsa-miR-3929, hsa-miR-122-3p, hsa-miR-6757-5p, hsa-miR-24-2-5p, hsa-miR-3661, hsa-miR-519d-3p, hsa-miR-3652, hsa-miR-6773-5p, hsa-miR-4694-3p, hsa-miR-34a-5p, hsa-miR-5194, hsa-miR-924, hsa-miR-4471, hsa-miR-139-3p, hsa-miR-6819-3p, hsa-miR-1252-3p, hsa-miR-762, hsa-miR-8088, hsa-miR-149-5p,
hsa-miR-3678-3p, hsa-miR-449b-3p, hsa-miR-1307-3p, hsa-miR-221-3p, hsa-miR-302d-3p, hsa-miR-4287, hsa-miR-1264, hsa-miR-1295a, hsa-miR-4779, hsa-miR-518c-5p, hsa-miR-29a-5p, hsa-miR-3155a, hsa-miR-6794-5p, hsa-miR-6887-3p, hsa-let-7f-5p, hsa-miR-4680-5p, hsa-miR-3136-3p, hsa-miR-6805-3p, hsa-miR-6764-3p, hsa-miR-6715a-3p, hsa-miR-6130, hsa-miR-5590-3p, hsa-miR-373-3p, hsa-miR-6509-3p, hsa-miR-6754-5p,
hsa-miR-659-5p, hsa-miR-30e-5p, hsa-miR-3202
